# MP_ABNORMAL_MESANGIAL_MATRIX_MORPHOLOGY

Organism: Mus musculus
Source: MSigDB 2026.2.Mm, Mammalian Phenotype Ontology

any structural anomaly of the extracellular matrix secreted by intraglomerular mesangial cells

Members (51):
- a (nonagouti)
- Adar (adenosine deaminase, RNA-specific)
- Ager (advanced glycosylation end product-specific receptor)
- Agt (angiotensinogen)
- Apoe (apolipoprotein E)
- B4galt1 (UDP-Gal:betaGlcNAc beta 1,4- galactosyltransferase, polypeptide 1)
- Bcl2 (B cell leukemia/lymphoma 2)
- Bcl2l11 (BCL2 like 11)
- Bsg (basigin)
- C3 (complement component 3)
- Cd151 (CD151 antigen)
- Cd2ap (CD2-associated protein)
- Cebpb (CCAAT/enhancer binding protein beta)
- Cfh (complement component factor h)
- Cfi (complement component factor i)
- Clu (clusterin)
- Col18a1 (collagen, type XVIII, alpha 1)
- Col4a3 (collagen, type IV, alpha 3)
- Col4a4 (collagen, type IV, alpha 4)
- Col4a5 (collagen, type IV, alpha 5)
- Esr1 (estrogen receptor 1 (alpha))
- Fas (Fas cell surface death receptor)
- Gne (glucosamine (UDP-N-acetyl)-2-epimerase/N-acetylmannosamine kinase)
- Gprc5a (G protein-coupled receptor, family C, group 5, member A)
- Hprt1 (hypoxanthine phosphoribosyltransferase 1)
- Ins2 (insulin II)
- Itga1 (integrin alpha 1)
- Kirrel1 (kirre like nephrin family adhesion molecule 1)
- Lcat (lecithin cholesterol acyltransferase)
- Lep (leptin)
- Lepr (leptin receptor)
- Mafb (MAF bZIP transcription factor B)
- Magi2 (membrane associated guanylate kinase, WW and PDZ domain containing 2)
- Mir192 (microRNA 192)
- Mpv17 (MpV17 mitochondrial inner membrane protein)
- Myo1e (myosin IE)
- Ncf2 (neutrophil cytosolic factor 2)
- Nos3 (nitric oxide synthase 3, endothelial cell)
- Nphs1 (nephrosis 1, nephrin)
- Nphs2 (nephrosis 2, podocin)
- Pdgfb (platelet derived growth factor subunit B)
- Pik3c2a (phosphatidylinositol-4-phosphate 3-kinase catalytic subunit type 2 alpha)
- Pja2 (praja ring finger ubiquitin ligase 2)
- Sctr (secretin receptor)
- Smad3 (SMAD family member 3)
- Syk (spleen tyrosine kinase)
- Tlr7 (toll-like receptor 7)
- Unc93b1 (unc-93 homolog B1, TLR signaling regulator)
- Vegfa (vascular endothelial growth factor A)
- Was (Wiskott-Aldrich syndrome)
- Wt1 (WT1 transcription factor)

Exact source: MP:0011338
